# TLE1

Organism: Homo sapiens
Source: miEAA, NPInter mature

microRNAs (23):
hsa-miR-615-3p hsa-miR-3136-5p hsa-miR-340-3p hsa-miR-409-3p hsa-miR-328-3p hsa-miR-4272 hsa-miR-4307 hsa-miR-10a-3p hsa-miR-222-3p hsa-miR-1305 hsa-miR-494-3p hsa-miR-93-3p hsa-miR-133b hsa-miR-4326 hsa-miR-142-3p hsa-miR-663b hsa-miR-497-3p hsa-miR-33a-3p hsa-miR-302a-3p hsa-miR-146a-3p hsa-miR-133a-3p hsa-miR-4261 hsa-miR-628-3p
